# AC010620.1

Organism: Homo sapiens
Source: miEAA, NPInter mature

microRNAs (12):
hsa-miR-145-3p hsa-miR-340-5p hsa-miR-144-3p hsa-miR-155-3p hsa-miR-493-5p hsa-miR-365b-3p hsa-miR-532-3p hsa-miR-338-3p hsa-miR-582-3p hsa-miR-219a-5p hsa-miR-5195-3p hsa-miR-365a-3p
